Compound: PD228755
Species: Homo sapiens
Database: Probes & Drugs

Targets (6):
- CYP2C19 (cytochrome P450 family 2 subfamily C member 19): biochemical pActivity 6.15
- CYP3A4 (cytochrome P450 family 3 subfamily A member 4): biochemical pActivity 4.75
- TDP1 (tyrosyl-DNA phosphodiesterase 1): biochemical pActivity 4.5
- RORC (RAR related orphan receptor C): biochemical pActivity 4.9
- HPGD (15-hydroxyprostaglandin dehydrogenase): biochemical pActivity 4.7
- CYP2D6 (cytochrome P450 family 2 subfamily D member 6 (gene/pseudogene)): biochemical pActivity 4.85
